# HIF3A (hypoxia inducible factor 3 subunit alpha) (part 3 of 3)

Organism: Homo sapiens
Source: TFLink, small- and large-scale evidence

Targets, continued:
RASSF10, RASSF4, RASSF5, RASSF7, RAVER2, RB1CC1, RBAK, RBAK-RBAKDN, RBBP4, RBBP7, RBBP8, RBBP8NL, RBBP9, RBCK1, RBFOX2, RBKS, RBL1, RBL2, RBM10, RBM11, RBM12, RBM12B, RBM15, RBM15B, RBM17,
RBM18, RBM20, RBM22, RBM25, RBM27, RBM28, RBM33, RBM39, RBM42, RBM45, RBM47, RBM48, RBM4B, RBM5, RBM7, RBM8A, RBMS1, RBMS2, RBMX, RBP4, RBPJ, RBPMS, RBSN, RC3H1, RCAN1,
RCAN3, RCBTB1, RCC1, RCC1L, RCC2, RCCD1, RCE1, RCL1, RCN1, RCOR1, RCOR2, RCOR3, RD3, RDH10, RDH11, RDH13, RDH14, RDH5, RDM1, RECQL4, RECQL5, REEP1, REEP3, REEP4, REG4,
REL, RELA, RELL1, RELT, REPS1, REPS2, RERE, RERG, RERGL, RESF1, RESP18, REST, RET, RETREG2, RETSAT, REV1, REV3L, REX1BD, REXO2, RFC1, RFC2, RFC4, RFC5, RFESD, RFFL,
RFK, RFNG, RFT1, RFTN1, RFX1, RFX3, RFX4, RFX7, RFXANK, RGL1, RGL2, RGMA, RGP1, RGS10, RGS11, RGS14, RGS16, RGS2, RGS20, RGS3, RGS6, RGS9, RHBDD1, RHBDF1, RHBDF2,
RHBG, RHEB, RHOA, RHOB, RHOBTB1, RHOBTB2, RHOBTB3, RHOD, RHOF, RHOG, RHOH, RHOQ, RHOT1, RHOT2, RHPN1, RIC8A, RIC8B, RICTOR, RIGI, RILP, RIMS1, RIMS2, RIMS3, RIN3, RING1,
RINL, RINT1, RIOK2, RIOK3, RIOX1, RIOX2, RIPK1, RIPOR1, RIT1, RLF, RLIM, RMC1, RMDN1, RMDN3, RMI1, RMI2, RMND1, RMND5A, RMND5B, RNASE4, RNASEH1, RNASEH2A, RNASEH2B, RNASET2, RND3,
RNF10, RNF103, RNF11, RNF113A, RNF115, RNF121, RNF123, RNF128, RNF13, RNF138, RNF141, RNF144B, RNF149, RNF150, RNF152, RNF157, RNF166, RNF168, RNF169, RNF181, RNF182, RNF183, RNF19A, RNF19B, RNF2,
RNF207, RNF212, RNF213, RNF214, RNF216, RNF217, RNF220, RNF222, RNF224, RNF225, RNF26, RNF31, RNF32, RNF4, RNF41, RNF43, RNF7, RNF8, RNFT1, RNFT2, RNGTT, RNH1, RNMT, RNPEP, RNPEPL1,
ROBO2, ROBO3, ROGDI, ROPN1L, ROR2, RORB, RORC, RPA1, RPA3, RPAIN, RPAP1, RPAP3, RPF2, RPGR, RPGRIP1L, RPH3AL, RPIA, RPL10, RPL12, RPL13A, RPL14, RPL15, RPL18, RPL19, RPL22,
RPL22L1, RPL23, RPL24, RPL26, RPL26L1, RPL27, RPL27A, RPL29, RPL3, RPL30, RPL31, RPL32, RPL34, RPL35, RPL36, RPL37, RPL37A, RPL38, RPL5, RPL7, RPL9, RPLP1, RPN1, RPN2, RPP14,
RPP25, RPP30, RPRD1A, RPRD1B, RPRD2, RPS10, RPS10-NUDT3, RPS11, RPS12, RPS13, RPS15, RPS17, RPS18, RPS19, RPS23, RPS24, RPS27A, RPS27L, RPS28, RPS29, RPS3A, RPS4X, RPS6KA1, RPS6KA2, RPS6KA5,
RPS6KB1, RPS6KB2, RPS6KC1, RPS6KL1, RPS7, RPS8, RPS9, RPTOR, RPUSD1, RPUSD2, RPUSD3, RPUSD4, RRAGA, RRAGB, RRAGC, RRAGD, RRAS, RRAS2, RREB1, RRM1, RRP1, RRP12, RRP15, RRP1B, RRP36,
RRP7A, RRP8, RRP9, RRS1, RSAD1, RSBN1, RSBN1L, RSPH1, RSPH14, RSPH4A, RSPO2, RSRC2, RSRP1, RTBDN, RTF1, RTF2, RTKN, RTKN2, RTL10, RTL5, RTL6, RTL8A, RTL8B, RTN1, RTN3,
RTN4, RTN4IP1, RTN4R, RTN4RL1, RTN4RL2, RTP5, RTRAF, RTTN, RUBCN, RUFY1, RUFY3, RUNDC3A, RUNDC3B, RUNX1, RUNX2, RUSC1, RUSF1, RUVBL1, RUVBL2, RWDD1, RWDD2A, RWDD3, RXFP3, RXFP4, RXRA,
RXRG, RYBP, RYK, S100A10, S100A11, S100A16, S100A2, S100A3, S100A6, S100A8, S100A9, S100PBP, S1PR5, SAAL1, SAC3D1, SACK1A, SACK1B, SACK1D, SACK1F, SACK1G, SACM1L, SAE1, SAFB, SAFB2, SAMD10,
SAMD11, SAMD12, SAMD13, SAMD14, SAMD4A, SAMD4B, SAMD8, SAMTOR, SAP18, SAP30, SAP30BP, SAR1A, SARAF, SARM1, SARS1, SART1, SASH1, SAT1, SAT2, SATB1, SAXO1, SAXO2, SAXO5, SAXO6, SBDS,
SBF1, SBF2, SBK1, SBNO1, SBNO2, SCAF1, SCAF11, SCAF8, SCAI, SCAMP2, SCAMP3, SCAMP4, SCAP, SCARA5, SCARB1, SCD, SCFD1, SCFD2, SCG2, SCGB1D2, SCGB2A1, SCGB3A1, SCGN, SCMH1, SCML1,
SCN1B, SCN4B, SCN5A, SCNM1, SCNN1A, SCO1, SCO2, SCP2, SCRIB, SCRN2, SCRN3, SCRT1, SCTR, SCUBE1, SCUBE2, SCYL3, SDAD1, SDC1, SDC2, SDCBP, SDCBP2, SDCCAG8, SDE2, SDF2, SDHA,
SDHAF2, SDHAF4, SDHC, SDHD, SDK1, SDR16C5, SDR39U1, SDR42E1, SDSL, SEC11A, SEC13, SEC14L1, SEC14L2, SEC14L5, SEC22A, SEC22B, SEC22C, SEC23IP, SEC24A, SEC24B, SEC24D, SEC31A, SEC61B, SEC62, SEC63,
SECISBP2L, SEH1L, SEL1L, SEL1L2, SELENBP1, SELENOK, SELENOM, SELENOW, SELL, SEM1, SEMA3B, SEMA3C, SEMA3E, SEMA3F, SEMA3G, SEMA4A, SEMA4B, SEMA4C, SEMA4F, SEMA5B, SEMA6D, SENP1, SENP2, SENP3, SENP6,
SEPHS1, SEPTIN11, SEPTIN2, SEPTIN3, SEPTIN4, SEPTIN5, SEPTIN9, SERF2, SERGEF, SERINC1, SERINC3, SERINC4, SERPINA1, SERPINB5, SERPINE1, SERPINH1, SERTAD2, SERTAD3, SESN1, SET, SETBP1, SETD5, SETD6, SETD7, SETD9,
SETDB1, SETDB2, SEZ6, SEZ6L, SF1, SF3A1, SF3A3, SF3B1, SF3B4, SF3B5, SF3B6, SFI1, SFMBT1, SFMBT2, SFPQ, SFR1, SFTPC, SFXN2, SFXN5, SGIP1, SGK3, SGMS1, SGMS2, SGO1, SGO2,
SGSH, SGSM1, SGSM2, SGSM3, SGTA, SGTB, SH2B1, SH2D2A, SH2D3A, SH2D3C, SH2D6, SH3BGRL, SH3BGRL3, SH3BP1, SH3BP2, SH3BP4, SH3BP5L, SH3GL3, SH3GLB2, SH3PXD2B, SH3RF1, SH3RF2, SH3TC1, SH3YL1, SHBG,
SHC1, SHC4, SHCBP1, SHF, SHFL, SHISA5, SHISA7, SHLD2, SHLD3, SHMT2, SHOC2, SHPK, SHPRH, SHQ1, SHROOM2, SHROOM3, SHTN1, SIAE, SIAH1, SIAH2, SIDT1, SIDT2, SIGIRR, SIK2, SIK3,
SIL1, SIM2, SIN3A, SIN3B, SINHCAF, SIPA1L1, SIRAL1, SIRAL2, SIRT1, SIRT2, SIRT3, SIRT6, SIT1, SIX1, SIX2, SIX4, SKI, SKIC2, SKIC8, SKIDA1, SKIL, SKP1, SKP2, SLA, SLBP,
SLC10A3, SLC10A7, SLC11A2, SLC12A1, SLC12A6, SLC12A7, SLC16A10, SLC16A13, SLC16A3, SLC16A5, SLC16A7, SLC17A6, SLC18B1, SLC19A1, SLC1A1, SLC1A2, SLC1A3, SLC1A4, SLC1A5, SLC1A6, SLC20A1, SLC20A2, SLC22A11, SLC22A23, SLC22A5,
SLC23A1, SLC24A1, SLC25A1, SLC25A12, SLC25A13, SLC25A14, SLC25A16, SLC25A19, SLC25A21, SLC25A22, SLC25A24, SLC25A25, SLC25A26, SLC25A28, SLC25A29, SLC25A3, SLC25A30, SLC25A32, SLC25A36, SLC25A37, SLC25A39, SLC25A45, SLC25A46, SLC25A48, SLC25A5,
SLC25A51, SLC25A6, SLC26A1, SLC26A10P, SLC26A11, SLC26A2, SLC26A7, SLC27A4, SLC27A5, SLC29A2, SLC29A3, SLC2A1, SLC2A10, SLC2A11, SLC2A4, SLC2A4RG, SLC2A8, SLC30A3, SLC30A5, SLC30A6, SLC30A7, SLC30A9, SLC31A1, SLC31A2, SLC33A1,
SLC33A2, SLC35A3, SLC35A4, SLC35A5, SLC35B3, SLC35B4, SLC35C1, SLC35D1, SLC35E1, SLC35E2B, SLC35E3, SLC35E4, SLC35F2, SLC35F3, SLC35F6, SLC35G1, SLC36A3, SLC37A1, SLC37A3, SLC38A1, SLC38A10, SLC38A12, SLC38A2, SLC38A3, SLC38A4,
SLC38A5, SLC38A6, SLC38A7, SLC39A1, SLC39A11, SLC39A13, SLC39A2, SLC39A6, SLC3A2, SLC40A1, SLC41A3, SLC43A1, SLC43A2, SLC44A2, SLC44A3, SLC44A4, SLC45A4, SLC46A1, SLC46A2, SLC46A3, SLC47A1, SLC47A2, SLC48A1, SLC49A4, SLC4A11,
SLC4A1AP, SLC4A2, SLC4A8, SLC50A1, SLC52A1, SLC52A2, SLC52A3, SLC5A3, SLC5A6, SLC60A1, SLC60A2, SLC66A1, SLC66A1LP, SLC66A2, SLC66A3, SLC67A1-AS, SLC67A2, SLC68A1, SLC6A12, SLC6A13, SLC6A20, SLC6A3, SLC6A6, SLC6A8, SLC71A1,
SLC75A1, SLC7A5, SLC7A7, SLC7A8, SLC8A2, SLC8A3, SLC8B1, SLC9A1, SLC9A5, SLC9A8, SLC9B1, SLC9D1, SLCO3A1, SLF1, SLF2, SLFN11, SLFN12, SLFN5, SLIRP, SLIT1, SLK, SLMAP, SLTM, SLU7, SLURP1,
SLX4IP, SLX9, SMAD1, SMAD3, SMAD5, SMAD7, SMAD9, SMAGP, SMAP1, SMAP2, SMARCA2, SMARCAL1, SMARCC1, SMARCC2, SMARCD1, SMARCD2, SMARCD3, SMC2, SMC3, SMC4, SMC5, SMCR8, SMG1, SMG6, SMG7,
SMG8, SMG9, SMIM10L1, SMIM12, SMIM13, SMIM20, SMIM24, SMIM26, SMIM29, SMIM30, SMIM35, SMIM5, SMIM7, SMIM8, SMKR1, SMNDC1, SMO, SMOX, SMPD1, SMPD4, SMTN, SMURF1, SMYD3, SMYD4, SNAI2,
SNAP23, SNAP25, SNAP29, SNAP47, SNAPC2, SNAPC3, SNAPC5, SNCB, SNCG, SND1, SNED1, SNN, SNRK, SNRNP200, SNRNP35, SNRNP48, SNRPA, SNRPA1, SNRPB2, SNRPC, SNRPD1, SNRPD2, SNRPD3, SNRPE, SNRPF,
SNRPG, SNRPN, SNTA1, SNTG1, SNUPN, SNURF, SNW1, SNX1, SNX10, SNX11, SNX14, SNX17, SNX18, SNX19, SNX2, SNX24, SNX27, SNX29, SNX3, SNX33, SNX4, SNX8, SNX9, SOBP, SOCS3,
SOCS4, SOCS5, SOD2, SOD3, SOHLH2, SON, SORBS2, SORBS3, SORCS1, SORCS2, SORD, SORL1, SORT1, SOS1, SOS2, SOWAHB, SOWAHD, SOX13, SOX14, SOX18, SOX2, SOX5, SOX6, SOX7, SP1,
SP100, SP110, SP140L, SP3, SP6, SPA17, SPACA1, SPACA6, SPACA9, SPAG1, SPAG17, SPAG5, SPAG8, SPAG9, SPART, SPAST, SPATA1, SPATA17, SPATA2, SPATA20, SPATA6L, SPATA7, SPATC1L, SPATS2, SPC24,
SPCS1, SPCS2, SPCS3, SPDEF, SPDL1, SPECC1, SPECC1L, SPEF1, SPEG, SPG11, SPG21, SPG7, SPHK1, SPHK2, SPICE1, SPIN1, SPIN4, SPINT2, SPIRE1, SPIRE2, SPMIP8, SPNS1, SPOCK1, SPOCK2, SPOCK3,
SPOUT1, SPPL2B, SPPL3, SPR, SPRED2, SPRING, SPRR2A, SPRY1, SPRY4, SPRYD4, SPRYD7, SPTAN1, SPTB, SPTBN1, SPTBN4, SPTLC1, SPTSSB, SPTY2D1, SQSTM1, SRA1, SRBD1, SRC, SRCAP, SRCIN1, SRD5A3,
SREBF1, SREBF2, SREK1IP1, SRFBP1, SRGAP1, SRI, SRP19, SRP54, SRP68, SRP72, SRPK1, SRPK2, SRPRB, SRR, SRRD, SRRM1, SRRM2, SRRM3, SRRT, SRSF1, SRSF10, SRSF11, SRSF3, SRSF4, SRSF5,
SRSF6, SRSF7, SRSF8, SRSF9, SS18, SS18L1, SS18L2, SSBP2, SSBP3, SSH1, SSH2, SSPN, SSR1, SSR3, SSR4, SSTR3, SSX2IP, ST13, ST14, ST3GAL1, ST3GAL2, ST3GAL4, ST3GAL5, ST6GAL1, ST6GALNAC3,
ST6GALNAC4, ST6GALNAC6, ST7L, ST8SIA1, STAB1, STAC, STAG2, STAM, STAP2, STARD10, STARD13, STARD3NL, STARD6, STARD7, STARD9, STAT1, STAT3, STAT5B, STAT6, STAU2, STC2, STEAP1, STEAP2, STEEP1, STIL,
STIM1, STIM2, STING1, STIP1, STK10, STK11, STK11IP, STK16, STK25, STK3, STK32C, STK38, STK4, STK40, STKLD1, STMN1, STMN3, STMP1, STN1, STOML1, STOML2, STON2, STOX1, STPG1, STRA6,
STRADA, STRADB, STRAP, STRBP, STRIP1, STRN, STRN4, STUB1, STUM, STX10, STX12, STX16, STX18, STX1A, STX3, STX4, STX6, STX8, STXBP1, STXBP2, STXBP4, STXBP5, STXBP5L, STXBP6, STYXL1,
SUB1, SUCLA2, SUCLG1, SUCLG2, SUFU, SUGCT, SUGP2, SUGT1, SULF1, SULF2, SULT1A1, SULT2B1, SULT4A1, SULT6B1, SUMF2, SUMO1, SUMO2, SUMO3, SUN1, SUN2, SUPT20H, SUPT4H1, SUPT5H, SUPT6H, SUPT7L,
SURF1, SURF2, SURF4, SUSD4, SUSD6, SUV39H1, SUV39H2, SUZ12, SV2C, SVIL, SVIP, SVOP, SVOPL, SWI5, SWT1, SYAP1, SYBU, SYCE2, SYCP1, SYCP2L, SYDE1, SYDE2, SYMPK, SYN2, SYNCRIP,
SYNE1, SYNE2, SYNE3, SYNE4, SYNGAP1, SYNGR1, SYNGR2, SYNGR3, SYNJ1, SYNJ2BP, SYNJ2BP-COX16, SYNPO2L, SYNRG, SYP, SYPL1, SYT12, SYT14, SYT17, SYT4, SYT5, SYT7, SYT8, SYTL1, SYTL2, SYTL3,
SYVN1, SZRD1, TAB1, TAB2, TAC4, TACC1, TACC2, TACC3, TACO1, TACR1, TAF1, TAF12, TAF13, TAF1A, TAF1B, TAF1D, TAF2, TAF4, TAF4B, TAF5, TAF5L, TAF6, TAF6L, TAF9, TAF9B,
TAFAZZIN, TAGLN2, TALDO1, TAMM41, TANC1, TANGO2, TAOK1, TAOK2, TAP2, TAPT1, TARDBP, TARS1, TARS2, TARS3, TAS1R1, TAS2R1, TAS2R14, TASOR, TASOR2, TATDN1, TATDN2, TAX1BP1, TBC1D10A, TBC1D12, TBC1D13,
TBC1D14, TBC1D16, TBC1D17, TBC1D19, TBC1D20, TBC1D22A, TBC1D22B, TBC1D24, TBC1D2B, TBC1D30, TBC1D32, TBC1D5, TBC1D8, TBC1D9B, TBCA, TBCB, TBCC, TBCCD1, TBCD, TBCEL, TBCK, TBK1, TBKBP1, TBL2, TBP,
TBPL1, TBX1, TBX10, TBX3, TBX6, TCAF2C, TCAIM, TCAP, TCEA1, TCEA2, TCEAL7, TCEAL8, TCEANC, TCEANC2, TCF12, TCF15, TCF7L1, TCF7L2, TCFL5, TCHP, TCIRG1, TCP11L2, TCTA, TCTN1, TDG,
TDP1, TDRD10, TDRD5, TDRD7, TDRKH, TDRP, TEAD1, TEAD2, TEC, TECPR1, TECPR2, TECR, TEDC2, TEF, TEFM, TENM2, TENM3, TENM4, TENT2, TENT4B, TENT5A, TENT5B, TENT5C, TEP1, TEPSIN,
TERF1, TERF2, TERT, TESK1, TESK2, TET2, TEX10, TEX14, TEX2, TEX264, TEX30, TEX47, TEX9, TFAM, TFAP2A, TFAP2C, TFAP2E, TFAP4, TFB1M, TFB2M, TFDP1, TFE3, TFEB, TFIP11, TFPT,
TFR2, TG, TGDS, TGFA, TGFB2, TGFB3, TGFBI, TGFBR3, TGFBR3L, TGIF1, TGM1, TGM2, TGM4, TGS1, THADA, THAP10, THAP5, THAP7, THBS1, THBS2, THBS3, THBS4, THEM6, THEMIS, THNSL1,
THNSL2, THOC2, THOC5, THOC7, THOP1, THRA, THRAP3, THRB, THSD4, THTPA, THUMPD1, THUMPD2, THYN1, TIA1, TICAM1, TIFA, TIGAR, TIGD2, TIGD3, TIGD6, TIMCC, TIMM10, TIMM10B, TIMM13, TIMM21,
TIMM23, TIMM23B, TIMM29, TIMM44, TIMM50, TIMM8B, TIMP2, TINCR, TIPARP, TIPE1, TJAP1, TJP1, TJP2, TJP3, TKT, TLCD1, TLCD2, TLCD3B, TLE1, TLE5, TLE6, TLK1, TLK2, TLL1, TLL2,
TLN1, TLN2, TM2D1, TM2D3, TM4SF1, TM4SF4, TM7SF2, TM7SF3, TM9SF1, TM9SF2, TM9SF3, TMA7, TMBIM1, TMBIM6, TMC1, TMC4, TMC6, TMCC1, TMCC2, TMCO1, TMCO6, TMED1, TMED10, TMED3, TMED4,
TMED5, TMEM101, TMEM102, TMEM105, TMEM106A, TMEM106B, TMEM106C, TMEM107, TMEM116, TMEM117, TMEM120A, TMEM120B, TMEM121, TMEM123, TMEM125, TMEM126A, TMEM127, TMEM129, TMEM131L, TMEM132A, TMEM132B, TMEM134, TMEM147, TMEM14A, TMEM14C,
TMEM154, TMEM158, TMEM160, TMEM161A, TMEM161B, TMEM164, TMEM165, TMEM167A, TMEM167B, TMEM169, TMEM171, TMEM175, TMEM177, TMEM178A, TMEM178B, TMEM179, TMEM18, TMEM182, TMEM183A, TMEM184B, TMEM184C, TMEM185A, TMEM186, TMEM191C, TMEM198,
TMEM201, TMEM209, TMEM210, TMEM216, TMEM217, TMEM218, TMEM222, TMEM223, TMEM231, TMEM232, TMEM234, TMEM237, TMEM242, TMEM243, TMEM248, TMEM250, TMEM255B, TMEM260, TMEM266, TMEM267, TMEM271, TMEM273, TMEM35B, TMEM38A, TMEM38B,
TMEM39A, TMEM39B, TMEM40, TMEM41A, TMEM42, TMEM44, TMEM45A, TMEM50A, TMEM50B, TMEM51, TMEM52B, TMEM54, TMEM59, TMEM59L, TMEM61, TMEM62, TMEM63A, TMEM63B, TMEM63C, TMEM65, TMEM69, TMEM70, TMEM74B, TMEM79, TMEM80,
TMEM86A, TMEM87B, TMEM91, TMEM92, TMEM94, TMEM95, TMEM97, TMEM9B, TMF1, TMPO, TMPRSS12, TMPRSS13, TMPRSS2, TMPRSS3, TMPRSS4, TMPRSS6, TMSB10, TMSB15A, TMSB15B, TMSB4X, TMTC2, TMTC4, TMUB2, TMX1, TMX3,
TMX4, TNC, TNFAIP1, TNFAIP3, TNFAIP8, TNFRSF10A, TNFRSF10B, TNFRSF10C, TNFRSF13C, TNFRSF14, TNFRSF18, TNFRSF19, TNFRSF1A, TNFRSF21, TNFSF10, TNFSF13, TNFSF9, TNIK, TNIP1, TNIP2, TNK1, TNK2, TNKS2, TNNI1, TNNI3,
TNNI3K, TNNT1, TNNT3, TNPO1, TNPO2, TNPO3, TNRC6C, TNS1, TNS2, TNS3, TNS4, TOE1, TOGARAM2, TOLLIP, TOM1, TOM1L1, TOMM22, TOMM34, TOMM40L, TOMM7, TONSL, TOP1MT, TOP2B, TOP3A, TOP3B,
TOP6BL, TOPBP1, TOR1A, TOR1AIP2, TOR3A, TOX4, TP53, TP53BP1, TP53I11, TP53I13, TP53I3, TP53RK, TPCN1, TPCN2, TPD52, TPD52L1, TPGS2, TPH2, TPI1, TPK1, TPM1, TPM4, TPP1, TPP2, TPRA1,
TPRG1, TPRG1L, TPRN, TPST2, TPT1, TRA2A, TRA2B, TRABD, TRADD, TRAF1, TRAF3, TRAFD1, TRAK1, TRAK2, TRAM1, TRANK1, TRAPPC11, TRAPPC12, TRAPPC13, TRAPPC14, TRAPPC2, TRAPPC2B, TRAPPC2L, TRAPPC5, TRAPPC6A,
TRAPPC6B, TRAPPC8, TRAPPC9, TRAV3, TRAV36DV7, TRAV6, TRBV14, TRDMT1, TREH, TRERF1, TRGV1, TRGV5, TRGV9, TRIAP1, TRIB2, TRIB3, TRIM14, TRIM16, TRIM2, TRIM23, TRIM24, TRIM26, TRIM27, TRIM29, TRIM33,
TRIM35, TRIM36, TRIM37, TRIM39, TRIM44, TRIM46, TRIM47, TRIM5, TRIM52, TRIM54, TRIM59, TRIM6, TRIM6-TRIM34, TRIM65, TRIM9, TRIOBP, TRIP11, TRIP12, TRIP4, TRIP6, TRIQK, TRIT1, TRMT1, TRMT10A, TRMT10C,
TRMT1L, TRMT2A, TRMT44, TRMT5, TRMT6, TRMT61B, TRMT9B, TRNP1, TRNT1, TRPC1, TRPC4AP, TRPC6, TRPM2, TRPT1, TRPV2, TRPV3, TRPV6, TRUB1, TRUB2, TSACC, TSC22D1, TSC22D2, TSC22D3, TSEN15, TSEN2,
TSEN54, TSFM, TSGA10, TSHR, TSHZ2, TSHZ3, TSLIG1, TSLIG3A, TSLIG3C, TSNARE1, TSNAX, TSNAX-DISC1, TSNAXIP1, TSPAN10, TSPAN12, TSPAN14, TSPAN15, TSPAN3, TSPAN31, TSPAN4, TSPAN5, TSPAN6, TSPAN7, TSPAN9, TSPYL2,
TSPYL4, TSR1, TSR3, TSTD1, TSTD3P, TTC1, TTC13, TTC14, TTC16, TTC17, TTC21A, TTC21B, TTC27, TTC31, TTC33, TTC34, TTC36, TTC39A, TTC39C, TTC4, TTC8, TTF1, TTF2, TTI1, TTI2,
TTL, TTLL1, TTLL12, TTLL13, TTLL3, TTLL4, TTLL7, TTLL9, TTPAL, TTYH2, TTYH3, TUBA1A, TUBA1B, TUBA1C, TUBA4A, TUBB, TUBB2A, TUBB3, TUBB4A, TUBB6, TUBD1, TUBE1, TUBGCP2, TUBGCP3, TUBGCP6,
TUFM, TULP4, TUSC3, TUT1, TUT4, TVP23A, TVP23B, TVP23C, TWF2, TWIST1, TWNK, TWSG1, TXLNA, TXLNB, TXLNG, TXN, TXN2, TXNDC11, TXNDC12, TXNDC15, TXNDC16, TXNDC17, TXNDC9, TXNIP, TXNL1,
TXNL4A, TXNL4B, TXNRD2, TYK2, TYSND1, TYW1, TYW3, TZMP1, U2AF1, U2AF1L4, U2SURP, UAP1, UBA1, UBA2, UBA3, UBA5, UBA52, UBAC2, UBALD1, UBALD2, UBAP1, UBAP2, UBAP2L, UBASH3B, UBB,
UBC, UBE2A, UBE2B, UBE2D1, UBE2D2, UBE2D3, UBE2E1, UBE2F, UBE2F-SCLY, UBE2G2, UBE2J1, UBE2K, UBE2L3, UBE2L5, UBE2L6, UBE2M, UBE2Q1, UBE2S, UBE2T, UBE2V1, UBE2W, UBE3A, UBE3B, UBE3C, UBE3D,
UBE4A, UBE4B, UBFD1, UBIAD1, UBL3, UBL4A, UBL5, UBOX5, UBP1, UBQLN1, UBQLN2, UBR1, UBR2, UBR3, UBR4, UBTD1, UBTF, UBXN1, UBXN2A, UBXN2B, UBXN4, UBXN8, UCHL3, UCKL1, UCP2,
UEVLD, UFL1, UFM1, UGCG, UGDH, UGGT1, UGGT2, UHRF2, UIMC1, ULBP1, UMAD1, UMODL1, UMPS, UNC119, UNC45A, UNC50, UNC5A, UNC5B, UNC79, UNC93B1, UPF1, UPK1A, UPK2, UPK3B, UPP1,
UPP2, UPRT, UQCC1, UQCC5, UQCC6, UQCR10, UQCRC1, UQCRH, UQCRQ, URB1, URB2, URGCP, URGCP-MRPS24, URI1, UROD, UROS, USB1, USF1, USF2, USF3, USH1G, USHBP1, USO1, USP10, USP11,
USP12, USP14, USP19, USP2, USP20, USP21, USP24, USP27X, USP28, USP3, USP30, USP31, USP32, USP34, USP37, USP38, USP39, USP4, USP41P, USP42, USP43, USP45, USP48, USP5, USP53,
USP54, USP6NL, USP7, USP8, USPL1, UST, UTP15, UTP20, UTP3, UTP4, UTP6, UTRN, UTS2B, VAC14, VAMP2, VAMP4, VAMP7, VAMP8, VANGL1, VAPA, VARS1, VARS2, VASH2, VASN, VASP,
VAT1, VAV1, VAV2, VAV3, VAX2, VCF1, VCF2, VCPIP1, VDAC1, VDAC2, VDR, VEGFA, VEGFB, VEGFC, VEPH1, VEZF1, VGF, VGLL4, VILL, VIP, VIPAS39, VIRMA, VKORC1, VKORC1L1, VMA12,
VMAC, VMP1, VOPP1, VPS11, VPS13D, VPS16, VPS18, VPS25, VPS26A, VPS26B, VPS26C, VPS33A, VPS33B, VPS35, VPS35L, VPS36, VPS37B, VPS39, VPS41, VPS50, VPS51, VPS52, VPS53, VPS72, VPS9D1,
VRK1, VRK3, VRTN, VSIG10, VSIG10L, VSIG8, VSIR, VSTM2L, VTA1, VTCN1, VTI1A, VTN, VWA1, VWA3A, VWA5A, VWA5B2, VWA7, VWA8, VWC2L, WARS1, WARS2, WAS, WASF1, WASF2, WASF3,
WASHC2A, WASHC2C, WASHC4, WASL, WBP1L, WDCP, WDFY1, WDFY2, WDFY3, WDHD1, WDPCP, WDR11, WDR13, WDR18, WDR19, WDR24, WDR25, WDR26, WDR27, WDR31, WDR33, WDR35, WDR36, WDR38, WDR4,
WDR41, WDR43, WDR44, WDR45B, WDR46, WDR47, WDR48, WDR53, WDR54, WDR55, WDR59, WDR5B, WDR7, WDR70, WDR73, WDR74, WDR76, WDR77, WDR81, WDR83, WDR83OS, WDR90, WFDC3, WFDC6, WHRN,
WIPF2, WIPI1, WIPI2, WIZ, WLS, WNK1, WNK2, WNK3, WNT10A, WNT11, WNT2B, WNT3, WNT6, WNT7A, WNT7B, WRAP53, WRAP73, WSB1, WSB2, WSCD1, WT1, WTIP, WWC3, WWOX, WWP1,
WWP2, WWTR1, XAB2, XBP1, XG, XK, XKR9, XPA, XPNPEP1, XPNPEP3, XPO1, XPO4, XPO5, XPOT, XRCC1, XRCC2, XRCC3, XRCC4, XRCC5, XRN1, XRN2, XRRA1, XTBD1, XXYLT1, XYLB,
XYLT2, YAF2, YAP1, YARS1, YARS2, YBX1, YBX2, YBX3, YEATS4, YIF1A, YIF1B, YIPF1, YIPF2, YIPF3, YIPF5, YIPF6, YJU2B, YKT6, YLPM1, YME1L1, YOD1, YPEL1, YPEL2, YPEL5, YTHDC1,
YTHDC2, YTHDF2, YWHAE, YWHAG, YWHAQ, ZAR1L, ZBBX, ZBED11, ZBED6, ZBED8, ZBTB10, ZBTB14, ZBTB18, ZBTB24, ZBTB26, ZBTB33, ZBTB35, ZBTB38, ZBTB4, ZBTB40, ZBTB41, ZBTB47, ZBTB48, ZBTB49, ZBTB7A,
ZBTB7B, ZBTB7C, ZBTB8A, ZC2HC1C, ZC3H11A, ZC3H12A, ZC3H12C, ZC3H13, ZC3H14, ZC3H15, ZC3H18, ZC3H3, ZC3H4, ZC3H6, ZC3H7A, ZC3H7B, ZC3HAV1L, ZC3HC1, ZCCHC10, ZCCHC14, ZCCHC2, ZCCHC24, ZCCHC4, ZCCHC7, ZCCHC8,
ZCCHC9, ZCRB1, ZCWPW2, ZDHHC16, ZDHHC17, ZDHHC18, ZDHHC21, ZDHHC3, ZDHHC5, ZDHHC6, ZDHHC7, ZDHHC9, ZER1, ZFAND1, ZFAND2A, ZFAND3, ZFAND4, ZFAND5, ZFHX2, ZFP1, ZFP14, ZFP2, ZFP28, ZFP30, ZFP36L1,
ZFP36L2, ZFP37, ZFP62, ZFP64, ZFP69B, ZFP90, ZFP91, ZFP91-CNTF, ZFPM2, ZFTA, ZFTRAF1, ZFX, ZFYVE16, ZFYVE21, ZFYVE26, ZFYVE28, ZGPAT, ZGRF1, ZIC2, ZKSCAN1, ZKSCAN2, ZKSCAN3, ZKSCAN4, ZKSCAN8, ZMAT2,
ZMAT4, ZMAT5, ZMIZ1, ZMYM2, ZMYM3, ZMYM6, ZMYND10, ZMYND11, ZMYND19, ZMYND8, ZNF10, ZNF101, ZNF106, ZNF107, ZNF112, ZNF114, ZNF12, ZNF135, ZNF141, ZNF142, ZNF143, ZNF146, ZNF148, ZNF155, ZNF16,
ZNF160, ZNF169, ZNF17, ZNF177, ZNF18, ZNF180, ZNF181, ZNF189, ZNF19, ZNF197, ZNF20, ZNF205, ZNF207, ZNF211, ZNF213, ZNF217, ZNF221, ZNF223, ZNF224, ZNF225, ZNF226, ZNF229, ZNF23, ZNF230, ZNF233,
ZNF234, ZNF235, ZNF236, ZNF24, ZNF248, ZNF254, ZNF256, ZNF257, ZNF264, ZNF268, ZNF273, ZNF274, ZNF276, ZNF277, ZNF28, ZNF280C, ZNF280D, ZNF281, ZNF283, ZNF284, ZNF285, ZNF286A, ZNF286B, ZNF287, ZNF292,
ZNF296, ZNF3, ZNF30, ZNF302, ZNF304, ZNF311, ZNF316, ZNF317, ZNF318, ZNF319, ZNF320, ZNF324, ZNF324B, ZNF326, ZNF329, ZNF333, ZNF337, ZNF346, ZNF347, ZNF35, ZNF350, ZNF354A, ZNF354C, ZNF358, ZNF367,
ZNF382, ZNF383, ZNF384, ZNF385A, ZNF385B, ZNF385C, ZNF394, ZNF395, ZNF397, ZNF404, ZNF41, ZNF410, ZNF417, ZNF418, ZNF428, ZNF43, ZNF432, ZNF433, ZNF436, ZNF438, ZNF439, ZNF44, ZNF440, ZNF442, ZNF444,
ZNF445, ZNF449, ZNF460, ZNF461, ZNF467, ZNF470, ZNF471, ZNF473, ZNF480, ZNF485, ZNF486, ZNF497, ZNF500, ZNF501, ZNF503, ZNF506, ZNF510, ZNF511, ZNF511-PRAP1, ZNF512B, ZNF513, ZNF514, ZNF516, ZNF517, ZNF518B,
ZNF519, ZNF521, ZNF524, ZNF525, ZNF526, ZNF527, ZNF529, ZNF532, ZNF540, ZNF543, ZNF544, ZNF547, ZNF548, ZNF549, ZNF550, ZNF552, ZNF554, ZNF555, ZNF556, ZNF558, ZNF559, ZNF562, ZNF563, ZNF565, ZNF566,
ZNF567, ZNF568, ZNF57, ZNF571, ZNF573, ZNF575, ZNF578, ZNF579, ZNF580, ZNF581, ZNF582, ZNF583, ZNF585A, ZNF585B, ZNF586, ZNF587, ZNF587B, ZNF589, ZNF594, ZNF595, ZNF596, ZNF599, ZNF605, ZNF606, ZNF607,
ZNF608, ZNF609, ZNF610, ZNF611, ZNF613, ZNF614, ZNF615, ZNF616, ZNF618, ZNF622, ZNF623, ZNF624, ZNF628, ZNF629, ZNF638, ZNF639, ZNF649, ZNF653, ZNF654, ZNF664, ZNF667, ZNF669, ZNF670, ZNF670-ZNF695, ZNF674,
ZNF682, ZNF684, ZNF688, ZNF689, ZNF692, ZNF697, ZNF699, ZNF7, ZNF70, ZNF706, ZNF707, ZNF708, ZNF709, ZNF710, ZNF713, ZNF717, ZNF721, ZNF730, ZNF736, ZNF737, ZNF746, ZNF749, ZNF75D, ZNF76, ZNF765,
ZNF766, ZNF768, ZNF773, ZNF774, ZNF775, ZNF778, ZNF780A, ZNF781, ZNF782, ZNF784, ZNF786, ZNF787, ZNF789, ZNF790, ZNF793, ZNF8, ZNF800, ZNF805, ZNF808, ZNF81, ZNF813, ZNF814, ZNF821, ZNF823, ZNF827,
ZNF829, ZNF839, ZNF84, ZNF841, ZNF843, ZNF844, ZNF845, ZNF852, ZNF853, ZNF860, ZNF862, ZNF875, ZNF888, ZNF891, ZNF99, ZNG1A, ZNG1C, ZNG1E, ZNHIT2, ZNHIT3, ZNRF1, ZNRF2, ZPR1, ZRANB2, ZRSR2,
ZSCAN1, ZSCAN16, ZSCAN18, ZSCAN20, ZSCAN21, ZSCAN25, ZSCAN31, ZSCAN9, ZSWIM1, ZSWIM8, ZWINT, ZXDC, ZYG11A, ZYG11B, ZYX, ZZEF1
